Gene set: NR2E1
Species: Mus musculus
Database: Enrichr library JASPAR PWM Mouse 2025
Set type: genes with a predicted binding motif of a transcription factor near the promoter
Resource: https://jaspar.elixir.no/

Genes (2498):
Brms1l Slc11a1 Polr1f Rab3b Ccer1 ZNF606 Cox7b2 SLC22A9 Cdc50a Ginm1 OR10H2 Otud6b Rarb Cdk16 Or4b1 Tmem106b Ccn6 TNFRSF10D Ints14 Or2a12 Zfp14 ZNF395 Pcdhgb1 Supt5 Timm9
Stmn2 Adcy8 CLDN34 Ctnnd1 Habp4 Calhm6 TUBA3C Cacna1d Tmem147 Hsd3b1 Or2d3 Atp6v1e1 Tmem87a ZNF475 H2al3 Csta1 Taf8 Cpz Ccdc81 Grm7 Cxxc1 Snx1 Drd4 Ppp2r5a Dpy19l1
Ifna7 Xk Dis3 Cycs Tdrd7 Prr11 Ier3ip1 OR10H3 Nppc Chac2 Traf6 Rps16 Mto1 ZNF233 Depdc7 Cxcr6 Il9r Dck Usp33 Ect2 Rfc4 Urod Snap25 Or4c11 Tmem62
Nol7 Bdkrb1 Tsg101 Anxa3 Ccdc66 Sprr4 Dthd1 Ccdc178 Or51i2 Or2ag2 Sirpb1a Ucma Pus1 Msra Tspan13 Plg RBMY1D Ugt2a1 Tceanc Dtna Ifit2 Ptch2 MORC2 Zkscan4 Col15a1
Nup35 Vps51 Pkn1 Tbx19 Capn7 Zfp462 Kbtbd7 Pcdhb16 Mapk1ip1l Ros1 Cfap206 Gmfb TCL1B Afdn Abcb4 Neurl1a Ly6l Erbb2 Cpa5 Rcan1 Tssc4 Nfe2l3 Mov10l1 Pappa Adprm
Cbln2 Tor1aip2 Batf Rpgrip1 Entpd1 Tacr3 Ttc8 Syp Pdgfra Pam16 Wdr83 Jag1 MIURF Fitm2 Lmnb1 Magix H2bc14 Rtkn2 CYP2A7 Spink6 Anapc1 Carmil2 Or52p1 Sycp2 OR12D3
Ccdc25 Or8i2 Mon1a Rbm34 Spcs3 Acod1 Jph4 Hadh Srebf1 Polr1a ZNF845 Serpinb12 Acd Wdr18 Adora3 Sppl2a Or5k3 SLCO6A1 Tmem138 Slc2a1 Axdnd1 Tmigd1 SLFN12L Fxr1 Kdelr2
Wsb2 Tpx2 Magea10 Tmed6 Or4c3 Arfgap1 Krtap3-3 Il15ra Dync2i1 Nr3c2 Glrx Mstn Csrp1 Esco2 Ldlrad2 Galk1 Tmem127 Rpap1 Crisp2 Ets1 Terf1 Orai2 Fdcsp Nusap1 Pex39
Entpd5 Mpg Kmo Snx7 Gemin2 GNG5B Acsl5 CES3 Aknad1 Cenpp Zfp42 Nmbr Cct8 Zfp618 Cct4 Gin1 Ptgir Oas1b Calhm5 Nfilz Or10g9 Nxf2 Rpl23 Slc38a5 Or8a1
Cyp8b1 Clps TAAR8 Cfap300 Ffar4 Otud7a Ctsw Fabp9 Galp Rps7 Cimap1a Snx6 Csrp2 Htr3b Atp6v1b1 TP63 Ocm Gbp4 Tmem17 Plin4 Rnaseh2b Fbxw20 Setbp1 Hdac9 Hat1
Stc1 Myo10 Pigc Mss51 Micu3 Flii Nr0b1 Ankrd1 Efemp2 Slc46a3 Adh7 Ivns1abp Tbca Trappc6b Cntln Jph2 Rnf8 Eftud2 SPDYE21 Glyat Pcdhb5 Mpp3 Lsmem1 Sod3 Usp2
Mrpl42 Glb1l2 Timp4 Il7r P2rx1 C8a Rnf138 Tktl2 Bsx Tmem120b Spink13 Zfp281 ZNF174 Nup160 Smyd5 Sertad1 Or51a7 Ppp2r3c Stra8 Pkmyt1 Arhgap9 Etfa Cxcl10 Traf3ip3 Abca6
Ccdc22 Bmf Zfp800 Smc4 Nlrp4e Ptger2 Selenok H4C15 Cimap3 Mia Pgap1 Pomgnt1 Slc14a2 Echdc1 Aadat Pard6g Krcc1 Tes E4f1 2510039O18Rik Ripk2 Mcoln3 Brdt Hdgfl2 Terf2ip
Kcnk2 Gapdh Pcdhga3 Adam21 Il24 Prr19 Nampt Lnx2 Stk26 B3glct B3gnt3 Il1a Med7 Ipcef1 Evx1 Tank Pkhd1 Stat5a Synrg KRTAP4-12 Nelfe Mpc1l Adcy10 Apol7a Tfpi2
Ppa2 SERPINB1 Fbxw10 OR4C45 Rgs18 Kiss1 Srgn Smug1 Mad2l1bp Ogt Mog Mmp9 Nxt2 Plppr2 Esr2 Fkbp3 Sack1d Pecr Gnrhr Fxr2 Eif4enif1 Mat2b BTN3A1 Pdia3 Stx12
Gpr87 Selenos SPIN2B Lrit3 Agtr2 Omd Asic4 Dpep2 OR7G2 Zfp579 Cdhr3 OR5H15 Cdc45 Adat2 H2ap OR9H1 Mtres1 CT45A10 Pdhx Pax1 Abi3bp Pprc1 Slc25a14 OR9G9 Tagln2
Or6s1 Cox11 Tti2 Or10w1 Mettl8 Calb1 Tinagl1 Recql5 Stx17 Or52n4 LY6S Syne3 Oaz3 Or9g4 Cdcp2 Smarca4 Pkib VN1R5 Igf2 Marcks ACSM2B Frat1 Rdh14 Psme1 Mtpap
Pou2af2 ISOC2 Gdpd1 Pcdhga5 Fgg Rrh Rpgr Col2a1 Psd3 Muc13 Alx4 Spmip7 Svs3a ZNF34 Tent5d Epha7 Sfxn4 Rps6kl1 Fcmr Fgd3 Or4a15 Fgd2 Tmem35a Gypc OR5AC2
Rrm1 Glipr1l2 Fastkd5 Ltf Champ1 Ssr2 Cd200r1 C5ar1 Ttc13 Or3a1 Nfkb2 Cdc14a Mrpl30 Phex Flt3l Fbxo38 Vwa3b Lin7a Arhgef11 Cope Slitrk6 Tcf7l2 Errfi1 Adam20 Tbc1d10a
Sctr OR4A16 OR14A2 Jpt2 Ciao1 Map2k1 Tnfrsf9 Ifit1bl2 Ctla4 Ssr1 Fry Chrna9 Mrps30 Kdelr1 Cenpe Tas2r146-ps1 TAS2R13 Hook3 Spmip4 Ddr2 Rgs3 Smim30 Ralb OR5P3 Or9k2
Ifit3 REG1B Poldip2 Arap2 Trappc12 Pex19 Smyd4 Havcr1 Muc17 F3 Hephl1 Dppa3 Cep15 OR4X2 Actr8 Pik3c2g Slc10a3 Soat1 Tomm70a Drc10 Dock8 Slc22a14 Rnf7 Cdk14 Acads
Cenpa Tmub1 Dop1a Reep1 C4a Or10j5 Or9i1 Fkbp14 Cyth4 Med19 Hsd17b14 Chia1 Lrrc69 Prim1 Atp6v1h KIR2DL4 Prps1l1 Lyrm2 Ube2v2 Repin1 Tmigd3 Ccn3 Pmel Aasdhppt Mapk8
Gpd2 OR2T5 Exosc10 Ccr3 Tagap Nlrp9b Zcwpw2 Cysltr1 Itga2b Lysmd1 Cd53 Cmc4 Inafm2 Ikzf2 Cenpk Lyset Slc17a2 Tfcp2l1 Kng1 Rtl4 DEFB116 Slc35b3 Cbx7 Msrb2 ZNF446
Hopx Kat2b Plscr3 Popdc2 Pard3 Mvp Ccdc201 Ccdc62 Parp9 C1qtnf5 Cuzd1 Tmub2 Cfap144 Myo9a Ttc14 Or8k1 Hivep1 Iqck Art4 Tmem141 Zfp212 Cyp19a1 Wdr11 Adgrf4 Usp9y
Or2c1 Gtf2e2 Zc3h15 OR13C8 Slc23a1 Isx Evi5 ZNF358 CYP2J2 Musk M6pr Tgds Arhgef7 Snrpb2 Mlkl Trhr Dhdds Cldn4 Col1a2 Chchd1 Ecm2 Zhx2 Rdh16 Fam53a Med12
Eif3h Nudt16 Rbx1 Tsga13 Card11 Mturn Cnot9 Mogat1 Retn Hemk2 Oxnad1 Cfap210 Cdc6 ZNF121 Tlr3 Txndc8 Wdr35 Col23a1 Ccdc148 Or1m1 Abcf1 Pde1c Spag6 Prr27 Or5v1
Klhl12 Akr1b10 Pttg1 Pms2 Dtymk Wdr75 SLC60A2 Clspn Hes2 Snrpe Bmp3 Atp6v1g3 Timm50 Palld Pon3 Actr5 Pcdha3 Gng11 Immt Ap5m1 Tspyl1 Tnfsf4 ZNG1F Nudt4 Pttg1ip2
Cfap52 Hax1 Klhl32 Scgb3a2 OR5T2 Wif1 TRIM6-TRIM34 Rtkn Foxj3 Potefam1 Rfwd3 Dus3l Cidec Galns Mlh3 Klrk1 Utp25 Itgbl1 Sprr3 Lsm6 Saxo5 ZNF226 Nkain1 Tmem217 Or2a14
Pcdha6 Tasor2 Klrc1 Otud6a OR10G2 Gfy Krt33a Mad1l1 Acp4 Nlrp12 Zic3 Aga Trmt10a Abca8b Arhgef2 Pirt Taar2 ZNF205 Gja8 Plscr1 KHDC1L Yy1 Ramac Sgpp2 Tspan8
Trim21 Flt4 Tifab Pcna Slc25a2 Rnf148 Psmb7 Catsper2 Chmp7 Nlrp1a Smpx Slc10a2 Rplp1 Tmem160 Cd320 Akt2 Minar2 Actbl2 Galntl6 Gpsm3 Fbxo8 Rimoc1 Gsdmc Actr6 Tfec
Bnip3l Tyr Otogl Fzr1 Dusp28 Opalin Hormad1 Mylk Ndfip1 Or4k2 OR4C46 Ptprq Pot1a CYP4F8 Nsrp1 Odf1 Tomm7 Ska2 Kctd19 Or6c76 Phactr1 Ugt2a2 Hmgn5 Dcaf11 Atp6v0a1
Rgs20 Fmnl2 Dnaaf6 Mettl21c Tbc1d13 Or4k15 Gpat4 Polr3h Rnf32 HLA-DMB Zfp532 Lrif1 ZNF397 Commd2 Ppp2r5b Smndc1 M1ap Or56b1 Ubd Tmem140 Asah2 Rps27a BUB1B-PAK6 Arpc3 Gpr143
Vps41 Ntmt2 Acsm1 Obp2b Coa5 Cyp39a1 Retsat Htr1a Tspyl4 Zfp511 Tekt1 Bbof1 Rbbp6 Lsg1 Or5m9 HBE1 Spata45 Rasl10b Nwd1 Erh Pmp22 Pfkfb2 Apmap Rbm18 Fhl2
Clec4n Magohb Ugt3a2 Clec5a VN1R4 Mrpl35 MS4A6A Tlr2 Hsf5 OR7A17 St8sia3 Tex28 Ube2e1 Ift122 Pigb Asb11 Fgf9 Itih4 OR8H3 Or8b8 N4bp2 Cdk2ap1 Ryr1 Msantd5 Lars1
Itln1 Tmem217b Or51g1 Pcdhgb7 Il1b Gch1 Lipf Sh2d4a Map3k2 Dtx3l Zmynd15 Sub1 Tpst1 Tnip1 Or6f1 Xkrx Medag Prss2 OR4C16 Msx1 Olig3 Hus1 Slc15a5 Kcna1 Coq4
Pcp4 Gemin8 Rundc3a Rsl1d1 Smad2 Homer1 Scd1 Mxd1 Sox6 Prim2 Gca Mlycd CRIPTO3 Rprd1b Dcaf17 Rps15 Igfbp2 Cep120 Rars1 Pfas Pde1a Diablo Nanos2 Slc28a1 Gstk1
Slc38a9 Lrrc39 Cldn17 Frzb Spag1 Otoa Gprc6a Nfkbiz B3galnt1 Amz2 RNF113A Ube2a Rnf141 Sap30bp Avl9 Enkur Or5d18 Cdkn3 Mapk1 Tacr1 Hnrnpul2 SETSIP Dph2 Rnf146 Cul7
Chst14 Rimbp2 Or10c1 Trmt1l Crisp1 Foxn3 Tmem92 Cacna1a Gabarapl1 Ldhb Tmprss11f DEFB110 Glb1 Birc3 Spock2 CYP4F2 Sgk3 Ankfn1 Rtl9 Intu Fdft1 Tpm1 Gcnt3 Cd8a Alg9
Ak1 Or6c1 Tmpo Cd36 Ubox5 Thoc2 Trim43b Sft2d1 Klk6 Ndufb1 Npy2r Ppip5k2 Krtap27-1 Ppp2r2d Cd209b Gucy2f Nxf3 Actl6a Cox7a2l Nlgn3 Moap1 Cd5l SLCO1A2 Cbl Pwwp3a
Suclg1 Tmem234 Styk1 Or1j1 Tmem45a Rbm24 Rnf19a Sys1 Lbx2 Chmp6 Nudt15 Ttc39b Crnn Dnmt3b Bag3 Stk17b Palmd Steep1 Fundc2 Akap9 Atp2c2 Lpar6 Or4f17 Lmf1 Trp53rkb
Ganc Ppp4r3c1 Tmem126a Ly86 Aldob Mob2 Dytn Fmr1nb Igfn1 Usp39 LOC112694756 Agpat4 Azgp1 Gpnmb Poglut1 Myof Rps13 Luzp1 Dand5 Elovl6 Tbc1d23 Pax4 OR2L8 Tgfb3 Mttp
Nxf1 Heatr3 Hoxb3 ZNF558 Efcab7 Anpep Gja5 Mrps11 Aph1b Fmr1 Scn2b Adgrg7 Pcdhgb5 Or4c15 Kcns2 Gpr151 SERPINA1 Ascl3 Taf9 Tbc1d22b Bahcc1 Samd10 Dcaf1 Actr10 Tmem126b
ERVFRD-1 Cxcr1 Pou5f2 Thada LPA FAM156A Serpinb2 Trpm3 Hus1b Ppp1r14b Or8d4 Otop3 Or2w3 Slc10a5 ZNF724 Acyp2 Stradb Eif3i Ccdc97 Or2w1 Sun3 ZNF713 Eif2s2 Ncapd2 Pnpla8
Mcl1 FPGT-TNNI3K Eif3j1 Pwwp3b MBD3L5 Rsbn1 Myh14 Rnf182 Ints4 Katnal1 Tmem212 Krt25 Trmu Gpx3 Ebag9 Becn2 Ypel1 Trp53i11 Iqub Mctp1 Srcap Cfap54 Pdp2 Cep44 Eno1
Thoc7 Rora Cops2 Unkl Acvrl1 Enam Gpr174 Mrpl4 Zdhhc20 Hsd17b13 Cops3 Spcs1 Tecr Park7 Stoml1 B3galnt2 Rad51ap2 CTAG1B SLC35E2B Slc39a2 Ogfrl1 Hoxa10 Retreg2 Fosb Lcp2
Fut1 Dclre1a Pcdhb14 Clhc1 Rftn2 Foxg1 H1f2 Bcl2a1a Cpb1 Chpf2 Pkd2l2 Sod1 Cmtm6 Aqp4 Capsl Tm2d3 Ormdl1 Vma12 Ubr2 Abcd3 Pick1 SPATA31D4 Prnp Erc2 Nme7
Ccdc172 Tcf7 Pir Phb2 Manbal Coa6 Auh Or10a2 Ccl27a Cd209a Mrps25 Ccdc106 LOC107987479 Lrguk OR5K4 Taf7 Slc6a4 Ndufb9 Klhl24 Cracd Dusp19 Stard6 Or10x1 Ap4s1 Mrpl38
Ncapg Ptprm Trub1 Or2h1 Tm7sf2 Stxbp3 Csmd3 Exoc6 Gata1 Dmbt1 Riok2 Rrad Oosp2 Or4f15 Efcc1 Pcdhb6 Or10a3 Zscan10 Olr1 Gadl1 LILRB5 Arl8b Gripap1 Septin14 Gzmb
Defa6 Cngb3 Aars1 Fam237b Dpep3 Vdr Glra3 Depdc1b Pou1f1 Syce2 Mtus1 Nmnat2 Calcrl Acbd6 Or5d14 Rbm12b1 Rab17 Cdc37 Rnase12 P2ry10 Tmco6 Spop Qpctl Fbxo43 Vma21
Itga1 Dusp12 Cox6b1 Ugt1a7c Psmb11 Tubb2b Cfap68 Zfp865 Lpin2 TAS2R16 Ppp1r15b Grhl2 Coch Mplkip Wfdc11 Dnah6 Necap1 Rfxank Uimc1 Zfp296 Foxq1 Mrpl16 Rgs4 Xiap Nfkbid
Map3k15 Chrnb1 Dhx8 Phospho2 Spdl1 Or6c65 Nek2 Or5b12 Tecta Rad50 Map7d3 Ciao2a Epcip Map3k7 Nol12 Usp45 Kctd20 Mapk10 Ythdf3 C1qbp Pnkd Psen2 Klhl31 Aplf Tyms
Kprp Tcea1 Gtf3c6 Or5b3 Iapp Ca1 Fign OR5A2 Rfx2 Mapk8ip3 CLCA4 Smarcd1 CKMT1B Ager Acad10 Prdx5 Gbp5 Utp6 Rcan2 Nol6 Dppa2 Postn Rasl12 Acbd3 Tlr6
Ccdc70 Gpld1 Mfsd12 PRR23B Tex10 Bbs5 Glmn Bmp5 Rnf17 CYP4F12 Hspd1 Ahrr Ddx59 Endov Krt34 Ipo13 Taf1b Ak9 Mdfic Fcer2a Opcml Harbi1 Pmpcb Gria2 Cpa4
Pcdhgc3 Oxct1 Il23r Dennd1b Oip5 Spatc1 Slain2 Zscan18 Rpap2 Kynu Dspp Lct Gapvd1 Msgn1 Csrnp3 Samd15 Spata17 ZNF582 Qrfpr Vps11 Il17f Triqk Capza1 Rep15 Mpeg1
Mtrf1l ZNF892 Ptprk Lman1l Tmco1 Emc3 Cdc34 Tigar Acy3 Ctss Mmp3 Herc1 Vasp Fam177a Atp13a4 Dusp18 Or52n2 F11r Rad54b Bcl2l13 Or8d1 Casp12 Nphs2 Or4e1 Slc22a8
Ppil4 TGIF2LY Rnf227 Dnajb4 Chrnb3 Diras2 Mageb5 PRAMEF7 Nmral1 Stxbp4 Prss58 Rngtt Cyp27b1 Mrpl17 Cib4 Bcl2 Cbr1 Ttpal Or51f1 Atg14 Pcdha9 Ercc5 Ddx18 Dguok Tpr
Isca1 Cetn1 Depdc1a Spata4 Cbll1 Hao1 Zbp1 Ppp1r3a Sec31b Trpm2 Tram1l1 Enthd1 Pde6b Mid1ip1 Bhmt Tsc22d4 Ferd3l Sult2a1 MAGEC3 Or6k6 Acot1 Lgals4 Atg4a Nnmt Dmwd
Asb9 Dipk1c SERPINA3 Mrps10 Cxcl3 OR2T7 Il2ra Glt8d1 Or51b4 FAM9B Ccdc57 Arl6 Crkl Faim Tmprss11e Ccdc3 Spink1 Sco1 Bcr Gpcpd1 DNAH7 CLEC4C Pigf Umodl1 Myot
Or5d3 Foxn4 Srp68 Rbm3 OR4F29 Tespa1 Retnlb Tirap Tex47 Bbs4 Syne2 Mipol1 Or2d2 Mrrf Abcc9 Or10q1 Ube4a KIAA2012 Lamp5 Ddc Dnmt3a Lrrc3b Aar2 Spata22 Ces4a
Rbmxl1 Entpd6 A1cf Klhl14 Eef1akmt2 Senp2 Msh4 Cox5a Atp1a4 Dgke Kdm8 Sel1l Ssmem1 Slc22a6 Polr3e Serpina9 Letm2 Entpd4 Anapc15 Mib1 Rusc2 Itga8 Med11 Rapgef6 Baat
Mindy4b-ps Mefv Tyw2 Dnajc5g Cdkl5 Alkbh5 Pms1 SPINK9 Colec10 Ms4a13 Jkamp Zpld1 Rpl15 Rnft1 Zfp652 Rab33b Tnrc6a Shroom4 Ttc9c Adamts13 Actr3b Ddx55 OR8G3 Slc9a7 Phf11
Sufu Ccl8 Zfp692 Cntnap2 Atp5me Gapt Ppp3r2 Dtx2 Tmem171 4833439L19Rik Abhd2 Tmx3 Cd300c Ptger3 Trabd Mboat7 Or2l13 Hnrnpf Tslp Muc20 Slc39a3 Vwa5a Rad18 Or56a4 Prrx2
Or5a1 Ahctf1 Atxn2 Chchd6 L3mbtl4 Pdzd2 Tmed7 Or6c70 Mtmr6 Prss37 Creb1 Chit1 Cela3a Ssbp3 Scoc Fam161a Lipn Mreg OR2AK2 Or5an1 TNFAIP8L2-SCNM1 Serpinb5 Fgf12 Aoah Ang
Osr2 Trim16 Ldb2 Cers6 Fgd4 Iscu Lin9 Pim2 Wdfy3 SCGB2A1 Mcmdc2 Slc39a1 Arhgef5 Gpt2 Tnnc2 Nfyc Pkp4 Paics Tmem125 Cldn10 Il22 Or13g1 Ptprc Baiap2l1 Nhlrc3
Moxd1 Fancl Sgip1 Cmbl B3gnt7 Nat8 Slc6a11 Ccdc91 Plgrkt PPP1R2B Cltrn Tfb2m Nkiras2 Bloc1s2 Or1n1 OR52E6 ZNF780A Cdh13 Rxfp2 Senp8 Or8k3 Mctp2 Ccdc61 Aimp2 ZNF345
Myo18b Ptges2 Phyhipl Unc93a ZNF721 Agmo Dhx40 Rab29 Hnrnpc OR14C36 Sart3 ZNF566 Rbis Mrgprx1 Tmem50b Tmem18 Klhl38 RBMXL3 Tas2r139 Ppib Rnf111 Srp14 Fuca1 Gal3st3 Ufsp2
Fbl Ccr1 Mbd3l1 Or5as1 Bank1 Tfeb Sdsl Cox8a Serinc5 Mrpl51 Krtap4-1 Pcyt2 Abcb11 Eci1 Or2y1 Mynn Mdn1 Nfrkb Tm9sf4 Wfikkn2 Mmp14 Snrpd2 Odr4 Adgra2 Lrrtm4
TCP10L Taar1 Serpinb9 Adamts4 Malrd1 Arhgap30 CCL21 Eif4a3 Tlr1 Nsg2 Prss36 Cimap1c Nudt1 Hrc Sc5d Snn Gemin7 Mob3a Alkal2 Rnf26 Sbk2 Pyroxd2 Pla2g4a F8 Stk24
Snrnp70 Fam32a Polr1b Srfbp1 Engase Gata4 Grhpr Aldh3a1 Mblac1 Lrrc49 Ttf1 Ubiad1 Mlxipl Snx4 Gstm1 Or6x1 Smim34 OR1A2 Tex11 Tectb Aqr Rrs1 Pcnx4 Dab2 Rhbdd2
Tfrc Rgs1 OR7G1 Plp1 Leprot Elovl3 Zfp711 Gp5 Tie1 Knl1 Sh2b2 Ogdhl Sohlh1 Timm22 Slc9a1 Emg1 Aadacl4 Prkd2 Fbxo47 Naif1 Trdn Alkbh7 Aste1 Or10g6 Ccdc89
Fer1l5 Timm10b Acsm3 Ppp1r3b Uggt1 Ubxn2b Med6 Thoc5 FAM209B Abcb1b CEACAM21 Rpl5 Ttc21b Melk Slc26a3 Dok7 Kcnh8 Krtap1-4 Pla1a Mknk2 Clec2d Fanci Sack1a Mgst1 Aif1
Saxo1 Nadsyn1 Cnot10 OR5BS1 Pou6f2 Angptl3 Ccdc14 Rbm43 Or52a5 Spns3 Mamld1 DEFB4B Dus4l Pex7 Slc2a2 Psma7 Pi4k2b Chrna2 Wars2 Zbbx Itpr1 Idi2 Mocos Rasip1 Sema3e
Fnbp4 Mx1 Taok3 KIAA0408 Ift70b Yes1 Uqcc1 Frmpd2 Sh3bgrl Cdk5rap1 Ndp Mmp25 Cxcl13 Tmprss7 Spint4 Sptlc3 H2bc13 Rpl22l1 Nbdy Rps6kb1 Ell2 Bpnt1 Eif3d Dnajc5 Zfyve1
Rbm28 Ascl4 Or52r1 Dpys Cd6 Rab6a Pou2af1 Grb10 Bard1 Arhgap36 Nipal4 Mageb16 OR5L1 Ypel2 Tmem209 Il3 Ogfod2 Bola1 Arhgdig Srp54a Farsa Cog5 Slc4a5 Rwdd3 Pxmp4
Zfp12 Nlrp3 Ndufa1 Rspo4 Rbsn Echdc2 Adora2a Marchf1 Cd86 Fibp Tbx22 Gbp6 Rpl35 Or5d16 Clec4a2 Gipr Txn2 Eci2 Ehf Rilpl2 Ext2 Tmt1a Nfatc4 Sap130 Tmem169
Ifi211 Asz1 Trip10 Lrrc36 Lhfpl6 Nr1i3 Ltv1 Abcc2 Il25 Serpina7 Or8j3 A1bg OR2AP1 Slc67a1 Aplnr Vrk1 Mbd4 Nle1 Cnppd1 Ric3 Spock3 Ppargc1a Gadd45gip1 Tnrc6c Rbm41
Rab22a Lrrc46 Ska1 Cep72 Grin2d Bcl11b Vwa3a Mier3 Hepacam Slc39a10 Degs2 Il5 Mcm7 Stap1 Laptm4a Coil Slc26a7 Rlig1 Mta3 SSX4B Napsa Lmtk2 Msx2 Or2at4 Inpp5k
Ppef1 Cmklr2 Ftmt Tut7 Myh15 Oosp1 Psma6 Acr Serpinb6a KRT6C Or4a47 Fam169a Nprl3 Tmbim1 Stk16 Lin37 Gatad2b Traf5 Mrps35 Il21 Xcl1 Vps37c Fabp1 Spink5 Tmprss11d
Yod1 Or5m11 Acss3 Rpl23a Mpz Faf2 Or6c6 Otud5 Klk1 Matcap2 Cpq Sfmbt2 Adam29 Izumo4 CLEC18C Spam1 Elof1 Bok Sytl4 Acsm4 Brip1 Dbt S100a9 Ube2d3 Pde6h
Clec10a St7l Tmco2 Fam199x Chl1 Clec4e Ica1 Knstrn Klf8 Nudt2 Lonrf3 Npvf Or56a3 Nhlrc2 Cd4 Fam13c Trim68 Pla2g1b Sox30 Fgf10 Fancc Ovca2 Snd1 Agbl3 Colq
OR5F1 Opn5 Scml4 Nop58 Or2a25 Sphkap Col28a1 Or52j3 Mtif2 Cul1 Cxadr CMTM2 Slc30a4 Upf3a Myh13 Tatdn1 Supt4a DYNLT1 Arpc1b Scgb3a1 Sdhaf4 Ano1 Ear3 Mars1 OR7D4
Prpf6 Or9a2 Dsel Or5al1 Or52e5 Gjc3 Hes6 Dcun1d1 Chchd2l2 Gc Klrb1 Gemin5 ZNF605 Irf4 Mitd1 Vdac3 Hdhd2 Utp3 Tk1 Amtn TAS2R10 Elk4 Atl3 Hacd4 Ptx3
Gtf3c3 Smoc2 Ints2 Cacybp Nkiras1 Spmip1 Afm Fxyd2 Aars2 Drd3 Psmb2 Ptprz1 Akain1 Atad5 Tshb Tjp2 Lrtm3 Tlr7 Tti1 Ap3s2 Pif1 Spns1 Frmpd4 Mzf1 Bco1
Slc6a20b Hmox1 Rassf1 Gimap5 KRTAP10-11 Dgka Tspan10 Tasl Fgl1 Phf5a Gatb H2ab2 OR5K2 Ca3 Asxl3 Gabrr2 Gpr180 Kcnu1 Hspe1 Tprg1 Atat1 Ido2 Ccnjl Alyref Grid2
Slc9a9 Rag2 Rpusd2 Slc5a12 Cabp4 Gtf2f2 OR2AJ1 Ces1g Tmem38b Snrnp35 Azin2 Stx19 Thnsl1 Lix1l Serpine3 Fhl5 Mettl24 Or4d10 Pik3cg Kcnab1 Fam133b Tlr5 Dhcr7 Arl2bp Pipox
OR8G5 Mrpl1 Poln Slco1c1 Or6n2 Tpd52l2 Pcdha2 Grm1 Cxcl16 FTL Zfat Osgin2 Ankrd37 Dcaf12 Alpk2 Ubxn4 Mall Tbxas1 Pimreg Tnfsf13 Antxrl Myzap Sp8 Or10ad1 Clip4
Ampd3 Polrmt Tcaim Pla2g4e Acmsd KRTAP4-5 Mtln Igip Tfb1m Spata6 Zfand1 Eif1ax Hpgd Kif24 Zfp775 Ckap5 Akap4 Hc Sntn Csde1 Aanat OR5T3 Nfkbil1 Slc28a2 Klhl34
Gldc Pibf1 Tnfrsf11a Slc12a1 Uxt Mageb6-ps Nek11 Cfhr1 Ccdc195 NT5C1B-RDH14 Colgalt2 ZNF384 OR5W2 Atg13 C1s1 Ppa1 REG1A Unc50 Ugt1a6a Mtf2 Ndufab1 Marchf8 Tktl1 Ubac2 Ksr1
Clec1b TAS2R14 Kif4-ps KRTAP13-3 Pacrgl Kctd18 Pabpc6 Kat6b Dkc1 Klf9 Colec12 Supt16 Kars1 Csad Irag1 Hspa9 Gdap1 Or2f2 Nipsnap3a Trmt10b Gkn1 SPATA31F1 Vta1 Ccl3 Pcdhga1
Xrcc3 Prl Gorab Ufd1 Il20 DEFB130B Stk11ip Chga Ttr Zfp30 Agpat3 Ppp1r9a Ssc4d Cavin2 Olfml2b Slc38a11 Ccdc179 G6pc1 Taf1a Slc37a1 Polk Larp6 Bcat2 Pla2g4c Mmp12
Mmp13 Lurap1 Lgals8 Or4d2 ZNF266 Fabp6 Zfp143 Il33 Tec Pycr3 Catip Slc22a5 SLCO1B1 Wdr44 Vps50 Brix1 Hrnr Tmem183a Krt39 Slc16a11 Eif2ak2 Dffa KRTAP4-3 OR13H1 Emb
Pdcd6 Fosl1 Adam12 Glb1l Cldn6 Zfp451 Megf6 Prex2 Grb14 Acbd5 Pou2f3 Pip4k2c Elmod3 Fpr2 Phb1 OR5P2 Wdr17 Ddx56 Nanos1 Tmem35b Plxna2 Ppp1r3c H2ac4 Or8b3 Sec24c
Poc5 CYP3A5 OR7E24 Smim26 Gfral Tnfrsf25 Atp6v1f Itprid1 Gpr52 Rfx6 Or51b6 Tctn3 HBA2 Or2t1 Creb3l2 Pmaip1 Cdh19 Pip4p2 Aldh1a1 Aard Cln8 Nupr1 Piwil1 Tbc1d8b Swt1
Cpne4 H2bc15 Map6 Or2i1 Bbs12 FCGR2C Arid1a Or11h7 Apobec4 Ccdc78 Pycr2 SERPINB3 DEFB132 Tmppe Tnfrsf14 Or11h4 Asb4 Fgd5 Gdnf Cideb Psmd10 TCP11X1 Sycp3 Bglap Susd4
Pp2d1 Flg Vwa2 Polr1e H1f6 Cxcr5 Fbn2 Pcdhb4 Hagh Bbs2 Cox16 Fancd2 Akap14 Catsperb Uts2b Fmo4 Dennd2d Fam170b Zfp628 Skic2 OR4C6 Dnaaf3 Agbl2 Jade3 Aadacl3
ZNF429 Cd274 Zkscan8 Cd300lf Zfp827 Zfand2a Dscam Cryba1 Plekhs1 Hapln2 Soat2 Wee2 Wdr20 Naxd Slc5a7 Mterf2 Zbtb43 Rnf133 Pcdha4 R3hcc1 Tmed4 Acot9 Nup58 Tnfaip8l2 OR10AG1
Tmem64 Mtmr2 Gusb Cd101 Nlrc5 Cd59a Cs Tars2 Tm9sf3 Gcnt7 Pfdn1 Akr1a1 Xdh Sfswap Eif4ebp3 Poglut2 OR7G3 Mmp27 Nckap5 Cfap299 Ebpl Arfgef3 Ddi2 Tex13d Nkx6-3
Rbbp7 Atp5f1c OR4X1 Sapcd2 Ms4a3 Lpp Ankrd31 Atp8a2 Or4q3 Ttc4 Myocd Rbm8a Tbc1d32 Mipep Rft1 Adm2 Rnf128 Magt1 Catspere1 Cldn16 Treml1 Otop2 Aspa Tnmd Pcdhga10
Scarb2 Tmem178 OR8K5 Eqtn Dynlrb2 Map2k6 Rad21 Epyc Or52e4 Trim5 Psmd2 Art5 Rsrp1 Rrp1b Orm2 Bex4 Abcd4 Cnot6l Slc38a1 Or10s1 Gpr141 Rpn1 Tpcn2 Gpr3 Jarid2
Tlcd4 OR2A1 Asxl1 Ddx49 Or9q2 Kdm4c Or1q1 Itk Psmc4 Fyn Rab34 Nup155 Rad54l Dlk1 Fastkd1 Dhrs7 Taf4b Tefm Fer Cwc22 Pcdhb9 Or6a2 Penk
